Gene list: visual signal transduction
Species: Homo sapiens
Database: Harmonizome dataset Biocarta Pathways
Link: http://cgap.nci.nih.gov/Pathways/BioCarta/h_rhodopsinPathway
Set type: pathway
Association: protein-pathway associations from curated pathways
Measurement: association by literature curation

Genes (13):
ARRB1, GNAT1, GNB1, GNGT2, GRK1, GUCA1A, PDE6A, PDE6B, PDE6G, RCVRN, RHO, SLC25A18, SLC25A22
